CAMTA2 (calmodulin binding transcription activator 2)
Homo sapiens, ChEA3 tissue library, osteoblast

Content: genes co-expressed with the factor in samples of this tissue

Co-expressed genes (300):
MBD6, MBD1, TMEM175, GPR173, HERPUD1, PHLDB1, FAM219B, GCNA, NPDC1, FHIP1B, SYVN1, CCNL2, GABBR1, POFUT2, ADCY6, ZMIZ2, MATCAP1, AC138969.4, GTPBP2, DVL3, RTN4, PLXNA3, INTS3, EFEMP2, GLI4,
ZNF862, ZNF783, ZFAND3, STX16, PIAS3, NRBP2, LENG8, AGAP6, ADM2, APBB3, RP4-669L17.8, CLK2, MSL1, ADAMTS13, FHIP2B, ZNF767P, POGZ, ENTPD4, NCKAP5L, PAFAH2, SLC39A13, IZUMO4, BMP1, ZNF251, CALML6,
DLGAP4, ZNF692, NFE2L1, CSAD, PLPP5, LDLRAD2, CACNB1, ZNF577, ZNF337, PLAGL1, CHPF, CRYGS, GARIN1A, CRIPAK, OS9, PIGG, NDST2, TBC1D20, OGT, RP11-793H13.10, DCAF5, NPIPA1, C17orf107, ATXN2L, LTBP3,
DMTF1, SKI, FAM156A, SMARCD3, BGN, CDC16, TMEM184B, ACAD11, ZNF384, RP4-800G7.2, AC074141.3, SPPL2B, SLC12A4, BTBD19, CDC42SE1, ATF7, CATSPERH, GOLGA2, RP4-635E18.9, FAM234A, TESK1, SIDT2, PABPC1L, WIPF2, PACS1,
RP11-419C5.2, RHBDL1, GPR107, TRIM46, CEACAM19, TEN1-CDK3, INHA, RP11-274B21.3, GNB3, SAXO4, IL18BP, CH17-5A7.1, RP11-274B21.4, PPIL2, ADCY10P1, RP11-1212A22.4, PTPRM, GPX8, PIP5K1C, MMP25, ULK1, CDC42BPB, THBS3, AHDC1, NCSTN,
PLXNB3, ZNF404, KLF2, FKBP10, PDLIM7, PPP2R5B, NSUN5P1, MEF2A, ZNF547, WIZ, MAN1B1, PPIEL, DOCK6, KLC1, TOM1L2, KIFC2, MAST2, GLT8D1, NXF1, S100A1, VPS26B, SUPT7L, AHSA2P, TNK2, EHD2,
INPPL1, ZDHHC11, MFAP2, ANKDD1B, CERCAM, PKD1P6, ZFC3H1, KHDC4, KRABD4, PJVK, MZF1, TTC13, MUM1, RUSC2, FAN1, PXDC1, MLXIP, PLEKHG2, USP20, ITFG1, DMWD, GARS1, RBM5, SRSF11, RHOB,
DCAF8, EIF4G3, ATF6B, ZNF605, CAPRIN2, RP11-228M15.1, ARGLU1, HERC2P2, RP11-384K6.6, SLC6A9, SPEG, VPS9D1, AC068279.3, PRMT2, COL5A1, RP11-295K3.1, DTX3, TRPM4, TRO, NPIPB5, NUDT17, ZNF276, PKD1, TTLL3, CLTCL1,
RP11-949J7.8, TM9SF4, AJM1, PCK2, MOGS, TBC1D3L, ABCA2, CTIF, CELSR3, TTC17, SLC38A10, LCAT, ZNF248, ATAT1, ANKRD11, LIMS2, MARVELD1, ARHGEF17, HPX, PITPNM2, RHBDD1, IGFBP7, ASNS, SEC31B, TMEM254,
MAPK8IP3, SLC29A3, EP400P1, RP4-583P15.15, DXO, RP13-104F24.1, UBE2G2, ACP2, ARHGAP9, SPIN3, MYADML2, DMPK, RP13-104F24.3, LHX4, ABCC10, ZDHHC9, RP11-927P21.5, FLYWCH1, NPIPP1, GGN, LRFN3, ATP6AP2, MUC1, CLEC18B, CC2D1A,
MARCHF6, TMEM39A, VAMP1, MASP2, SSH1, SLC22A14, FBRS, ZNF117, TBC1D3B, CSRNP2, IFFO1, HGSNAT, HCN3, ZGLP1, UBE2Q1, GOLGA8B, SYN1, ZNF362, ARSA, IDUA, MAN2A2, RP11-460E7.8, ALDH1L2, PI4KAP1, MT-CYB,
ASB16, MST1P2, NDEL1, CCDC120, HOOK2, FSCN2, APBB2, SLC26A10P, RIPOR1, C8G, ZNF10, ZNF418, RARA, KIAA0753, TUBE1, AC234582.1, RNF146, MAP1LC3B, COLQ, ACAP3, ZNF182, FYRD1, DUSP8P5, LPAR2, DDTL
